Disease: neurodevelopmental disorder with infantile epileptic spasms
Species: Homo sapiens
Database: GenCC gene-disease validity submissions
Identifier: MONDO:0859162

Genes (1):
- NCDN (neurochondrin): strong (autosomal dominant, Labcorp Genetics (formerly Invitae)) PMID:31785789 PMID:33711248; strong (autosomal dominant, PanelApp Australia) PMID:33711248; strong (autosomal recessive, PanelApp Australia) PMID:33711248; strong (autosomal dominant, G2P) PMID:33711248
